3-methylglutaconic aciduria type 8
Mus musculus, Alliance of Genome Resources disease annotations

A 3-methylglutaconic aciduria that has material basis in homozygous mutation in the HTRA2 gene on chromosome 2p13.1.

Identifier: DOID:0070000
Synonyms: 3-methylglutaconic aciduria type VIII; 3-methylglutaconic aciduria type VIII, MGCA8; MGCA8
Parent terms: is a autosomal recessive disease; is a 3-methylglutaconic aciduria
Evidence codes: IEA electronic annotation

Associated genes (1):
- Htra2 (HtrA serine peptidase 2): implicated via orthology, IEA based on HTRA2 (Hsa)
